# CD4+ T cell, Skin, Head And Neck Squamous Cell Carcinoma

Organism: Homo sapiens
Source: CellMarker 2.0
Tissue: Skin
Condition: Head And Neck Squamous Cell Carcinoma

Marker genes (2):
- CD3: experiment (PMID 35418195)
- CD4 (CD4 molecule): experiment (PMID 35418195)

Cell Ontology: CL:0000624
Papers: PD-L1 and ICOSL discriminate human Secretory and Helper dendritic cells in cancer, allergy and autoimmunity. Nature communications 2022 (PMID 35418195)
